neonatal respiratory distress
Homo sapiens, Harmonizome dataset HPO Gene-Disease Associations

Respiratory difficulty as newborn. (Human Phenotype Ontology, HP_0002643)

Link: http://compbio.charite.de/hpoweb/showterm?id=HP:0002643
Set type: phenotype
Association: gene-phenotype associations by mapping disease genes to disease phenotypes
Measurement: association by data aggregation

Genes (10):
- ALDH7A1 (aldehyde dehydrogenase 7 family member A1)
- CHRNG (cholinergic receptor nicotinic gamma subunit)
- CUL7 (cullin 7)
- MTM1 (myotubularin 1)
- NKX2-1 (NK2 homeobox 1)
- NPHS1 (NPHS1 adhesion molecule, nephrin)
- PLEC (plectin)
- RUNX2 (RUNX family transcription factor 2)
- SBDS (SBDS ribosome maturation factor)
- ZC4H2 (zinc finger C4H2-type containing)
